# HSF1 (heat shock transcription factor 1)

Organism: Homo sapiens
Source: ChEA3 tissue library, breast
Content: genes co-expressed with the factor in samples of this tissue

Co-expressed genes (300):
SCRIB, SHARPIN, ZC3H3, BOP1, PPP1R16A, GPAA1, ZFTRAF1, CPSF1, GLI4, SLC52A2, ADCK5, OPLAH, MROH1, ARHGAP39, FASTK, MED25, KIFC2, PARP10, SF3A2, SNAPC4, RHOT2, TRABD, LMF2, ZNF865, POLRMT,
MIIP, NRBP2, RECQL4, SCAF1, CAPN15, RHPN1, DCAF15, ZNF205, SLC2A4RG, HDAC10, TMEM259, FAAP100, MIB2, GRAMD1A, MAP1S, HGS, TRMT2A, CTBP1, ZFP41, FKBP8, PAK4, WDR24, OGFR, PTOV1, SIX5,
DHX34, SPPL2B, TNK2, PPP1R12C, INTS1, CLCN7, FZR1, INPP5E, B4GALNT4, TAF1C, PIGQ, FBXL6, UBALD1, SYMPK, PTPN23, CPTP, LZTS2, KMT2B, CHTF18, BTBD2, ATP13A1, CAPN10, RFNG, TUBGCP6, ACAP3,
ZNF316, ZNF213, PKD1P6, ARFGAP1, NAPRT, C1orf159, RP11-514P8.6, SSBP4, SLC75A1, DGKZ, GSDMD, AGAP3, PELP1, EHMT2, SUPT5H, DUS1L, TELO2, LRCH4, SLC33A2, STK25, FBXL19, DGAT1, PKD1, NEURL4, ADAMTS13,
STRN4, ABHD17A, DVL1, RP11-1212A22.1, PLEKHN1, TP53I13, CLASRP, ANAPC2, GFUS, LZTR1, RNF31, SH2B2, NOXA1, FBXW5, FBRSL1, GPSM1, DMPK, CEP131, ANKRD11, PNKP, RTEL1-TNFRSF6B, RAB40C, TNRC18, MAP2K7, E4F1,
RUSF1, TYK2, TCIRG1, TBC1D10B, VPS9D1, PPAN-P2RY11, AMDHD2, GPS1, ATN1, RABL6, DGKQ, PFKL, MAP3K11, XAB2, PIDD1, SBNO2, RING1, SHKBP1, ABHD16B, MAP3K6, MAPK8IP3, TRMT1, RHBDF1, MCRIP1, ZNF777,
TAF6, PIP5K1C, RPUSD1, ARHGAP33, ZNF598, CSNK1G2, FBXO46, MIER2, LIME1, PHRF1, IRF2BP1, POLD1, DPP7, BRF1, ZNF358, TAF6L, RABEP2, TSC2, TOP3B, IDUA, SLC4A2, SMARCA4, GAA, LRP3, RP11-274B21.3,
FIZ1, SAMD1, ARHGEF10L, SGSM2, ZNF775, TBL3, WDR90, MTSS2, CHKB-CPT1B, B4GALT2, SLC38A10, EML3, TEAD3, MAN2C1, ENKD1, ZNF653, MAPK15, PRKCSH, PYCR3, CRIP2, CIC, BICRA, WDR6, CABIN1, ZDHHC8,
ZMIZ2, PLEKHH3, WIZ, MGRN1, LRFN4, RNPEPL1, MTA1, ZNF628, PICK1, TEPSIN, MAP3K10, UCKL1, CNKSR1, PPP1R13L, NCOR2, EPN1, ZBTB48, STK11, NOC4L, D2HGDH, INTS11, SAMD10, NSMF, INPPL1, PGAP6,
TECPR1, TESK1, EPS8L2, AC138969.4, ATAD3B, OBSL1, SARS2, NCKAP5L, KCTD13, SGSM3, LMF1, SAMD4B, ATXN2L, TCF3, PPP1R37, MAU2, PKD1P1, MAFK, ARVCF, CIMAP1B, ZNF282, RAB11FIP3, REPIN1, ATP13A2, PCBP4,
LRRC45, FOXP4, SCAP, PLXNB3, ERF, PWWP2B, EVPL, SCAMP4, DENND4B, NPDC1, ZNF444, TBKBP1, FAM234A, CAMTA2, KLC2, CHERP, GLIS2, HIP1R, TIGD5, XRCC3, CEP170B, IL17RC, TMEM86B, NELFB, PRR12,
TAFAZZIN, CC2D1A, SLC25A22, PLEKHM2, PLXNB1, ATG4B, CUL7, LAMA5, MAPK11, TSSC4, PACS2, FHIP2B, CAMSAP3, TSNARE1, AGRN, EDC4, PTP4A3, HEXD, ARMC5, C8orf82, KAT2A, MEN1, TBC1D17, ZSWIM4, RBBP8NL
